Organism: Homo sapiens
Source: ChEA3, Enrichr query co-occurrence library
Content: the 300 genes that most often appear with the factor in gene lists submitted for enrichment analysis

Co-occurring genes (299):
NCOA3, PDPK1, ZNF292, BHLHE40, HOOK2, KDM3A, DDIT4, EGR1, PFKFB3, TRAF3, FEM1C, JUN, JMJD1C, LCOR, AFF4, CHD1, KDM5B, COLEC11, SRCAP, CHD2, VEGFA, DUSP12, SLC2A1, ARRDC3, ERRFI1,
ANKRD12, HOOK1, SLC2A3, WSB1, FOS, CHD9, P4HA1, NAMPT, GNPDA1, KLF6, NFAT5, MED13, NIPBL, HHAT, PXDN, BRIP1, DUSP6, ARID4B, KMT2E, POLR1G, EFNA2, ASH1L, TFRC, BNIP3L, GADD45B,
MCM2, BCLAF1, BRWD1, NDRG1, SLC38A2, KDM7A, HNRNPU, ADM, RGS2, ARID5B, CHD6, ATF3, SKIL, BTG1, NRIP1, KLHL24, RICTOR, EP300, ZMYM2, RSBN1, MCL1, TNFAIP3, ARHGAP5, CDKN1A, FNIP1,
KLF10, IVNS1ABP, PIK3R1, DDR2, NUP153, PHF3, CPEB4, AHNAK, PPP1R15A, HECA, EPRS1, NFIL3, CEP350, TXNIP, MORC3, KDM6B, CHD7, ERBIN, MACF1, MELTF, TIPARP, RANBP2, MAPK6, SGK1, SCAF11,
DDX3X, INSL6, KMT2C, PKN2, SIRT1, CTDSP2, PTP4A1, LDHA, ARIH1, HIF1A, PIGU, MTF2, IRS2, PKN1, POLR1B, SPAG9, PHIP, ARL5B, MGAM, KIF5B, TET2, RYBP, RB1CC1, BTG2, SMG1,
PRRC2C, AHCTF1, CITED2, MXI1, RBM39, ARID1A, ZFP36, PUM1, GADD45A, NR3C1, AURKB, BAZ1A, BBX, TRIM33, FOSL2, NFKBIA, EGLN1, NUFIP2, CREBRF, SP3, MED13L, IRF2BP2, JUNB, TOP1, SLC25A36,
ELL2, GPBP1, CELSR1, TSC22D2, WNK1, RSF1, BNIP3, ATRX, PTPN12, SFPQ, PRNP, DDX21, GBE1, SF3B1, BAZ2B, RORA, PGAP3, MYC, ZNF148, SPEN, ERO1A, LRIG1, SLC7A5, CSRNP1, CLIC4,
PCF11, ZFP36L1, JARID2, PTEN, STK17B, PRP4K, ROCK2, EIF6, TNRC6B, BTAF1, ZSWIM6, PFKP, PRDM2, PIK3C2A, PELI1, TBL1XR1, CD44, INSIG1, STAG2, ATP2B1, FLNB, RBPJ, XRN1, TOP2B, KIF1B,
SBNO1, DYRK1A, PPP1R12A, TRIO, AZIN1, WAC, ATP1B1, HOOK3, NR1D2, BIRC6, SUCO, KDM2A, RERE, SEC24A, GNA13, ROCK1, EIF5, PNRC1, FBXO11, MATR3, CCNT2, FOXP1, DUSP5, SETD2, TNPO1,
LONP1, XPO1, REV3L, UBR5, ETS2, SERPINB8, CREB1, HSP90AA1, CREBBP, MBD1, DDX6, KDM4B, CEP170, MYO9A, ARHGAP29, UGCG, SOCS3, HMOX1, ARID4A, AGO2, ADD3, FOXJ3, DLEC1, KAT6B, KTN1,
GTPBP4, MYH9, ARID2, THBS1, PTBP2, DNAJB4, HSPH1, ATM, TAOK1, KDM5A, MXD1, PTPRF, PITRM1, LYST, FYN, PNISR, ENO1, EEA1, PUM2, DHX9, GLUL, RBBP6, SMARCA5, INTS6, MYCBP2,
PMAIP1, FNDC3B, KLF4, DHX15, NEDD9, MAFF, ARHGAP12, PPP1R15B, SMC4, HIVEP1, ATP13A3, DMXL1, BPTF, OSER1, KLF9, DST, RBM25, APC, PTGS2, EPC2, DNTTIP2, KAT6A, FNDC3A, TRIB1

Transcription factor: RLF (RLF zinc finger)
